# breast cancer

Organism: Mus musculus
Source: Alliance of Genome Resources disease annotations
Evidence codes: IEA electronic annotation; TAS traceable author statement

An organ system cancer that originates in the mammary gland.

Associated genes (374):
- Tuba1b (tubulin, alpha 1B): implicated via orthology, IEA based on TUB3 (Sce)
- Tet2: marker via orthology, IEA based on TET2 (Hsa)
- Birc2 (baculoviral IAP repeat-containing 2): implicated via orthology, IEA based on BIRC2 (Hsa)
- Wt1: marker via orthology, IEA based on WT1 (Hsa)
- Apex1: implicated via orthology, IEA based on APEX1 (Hsa)
- Aurka: implicated via orthology, IEA based on AURKA (Hsa)
- Cdc25c: marker via orthology, IEA based on CDC25C (Hsa)
- Sod2: implicated via orthology, IEA based on SOD2 (Hsa)
- Akt1 (Akt serine/threonine kinase 1): implicated via orthology, IEA based on AKT1 (Hsa)
- Agt: implicated via orthology, IEA based on AGT (Hsa)
- Kras: implicated, TAS (Tg(tetO-Kras2)12Hev) PMID:18356293 | implicated via orthology, IEA based on KRAS (Hsa), Kras (Rno)
- Tut4: marker via orthology, IEA based on TUT4 (Hsa)
- Anxa7: marker via orthology, IEA based on ANXA7 (Hsa)
- Vdr: implicated via orthology, IEA based on VDR (Hsa)
- Atad2: implicated via orthology, IEA based on YTA7 (Sce)
- Runx2: marker via orthology, IEA based on RUNX2 (Hsa)
- Adipor2: implicated via orthology, IEA based on ADIPOR2 (Hsa)
- Bcas3: marker via orthology, IEA based on BCAS3 (Hsa)
- Igfbp3: implicated via orthology, IEA based on IGFBP3 (Hsa)
- Enpp2: implicated via orthology, IEA based on ENPP2 (Hsa)
- Hgf: implicated, TAS (Tg(Wap-Hgf)402Mig) PMID:14627990
- Ercc2: implicated via orthology, IEA based on ERCC2 (Hsa)
- Gstp1: implicated via orthology, IEA based on GSTP1 (Hsa)
- Il13ra2: implicated via orthology, IEA based on IL13RA2 (Hsa)
- Nbn: implicated via orthology, IEA based on NBN (Hsa) | marker via orthology, IEA based on NBN (Hsa)
- Mir152: marker via orthology, IEA based on MIR152 (Hsa)
- Igf2: marker via orthology, IEA based on IGF2 (Hsa)
- Tuba3b: implicated via orthology, IEA based on TUB3 (Sce)
- Pgf (placental growth factor): marker via orthology, IEA based on PGF (Hsa)
- Gstm2: implicated via orthology, IEA based on GSTM1 (Hsa)
- Kdm4c: implicated via orthology, IEA based on KDM4C (Hsa)
- Gstm1: implicated via orthology, IEA based on GSTM1 (Hsa)
- Gstp2 (glutathione S-transferase, pi 2): implicated via orthology, IEA based on GSTP1 (Hsa)
- Cyp2c38: implicated via orthology, IEA based on CYP2C19 (Hsa)
- Cd55 (CD55 molecule, decay accelerating factor for complement): marker via orthology, IEA based on CD55 (Hsa)
- Cyp3a13: implicated via orthology, IEA based on CYP3A4 (Hsa)
- Cks2: implicated via orthology, IEA based on CKS1 (Sce)
- Map3k8: marker via orthology, IEA based on MAP3K8 (Hsa)
- Dll4: marker via orthology, IEA based on DLL4 (Hsa)
- Rac1: marker via orthology, IEA based on RAC1 (Hsa)
- H2-Eb2 (histocompatibility 2, class II antigen E beta2): implicated via orthology, IEA based on HLA-DRB1 (Hsa)
- Tubal3: implicated via orthology, IEA based on TUB3 (Sce)
- Setd5: marker via orthology, IEA based on SETD5 (Hsa)
- Bad: marker via orthology, IEA based on BAD (Hsa)
- Pten: implicated via orthology, IEA based on PTEN (Hsa) | marker via orthology, IEA based on PTEN (Hsa)
- Atad2b: implicated via orthology, IEA based on YTA7 (Sce)
- Pak1: marker via orthology, IEA based on PAK1 (Hsa)
- Akr1a1: marker via orthology, IEA based on AKR1A1 (Hsa)
- Cfb: marker via orthology, IEA based on CFB (Hsa)
- Fancc: implicated via orthology, IEA based on FANCC (Hsa)
- Tsg101: marker via orthology, IEA based on TSG101 (Hsa) | implicated via orthology, IEA based on TSG101 (Hsa)
- Krt81 (keratin 81): implicated via orthology, IEA based on KRT81 (Hsa)
- Nod2: implicated via orthology, IEA based on NOD2 (Hsa)
- F5: implicated via orthology, IEA based on F5 (Hsa)
- Tuba4a: implicated via orthology, IEA based on TUB3 (Sce)
- Ncoa3 (nuclear receptor coactivator 3): implicated via orthology, IEA based on NCOA3 (Hsa), Ncoa3 (Rno)
- Mdm2: marker via orthology, IEA based on Mdm2 (Rno)
- Sec14l1: implicated via orthology, IEA based on SEC14 (Sce)
- Kdm1a: marker via orthology, IEA based on Kdm1a (Rno); IEA based on KDM1A (Hsa)
- Tuba1c: implicated via orthology, IEA based on TUB3 (Sce)
- Kdm4a: marker via orthology, IEA based on KDM4A (Hsa)
- Cse1l: implicated via orthology, IEA based on CSE1 (Sce)
- Kat8: marker via orthology, IEA based on KAT8 (Hsa)
- Klk1b5: marker via orthology, IEA based on KLK3 (Hsa)
- Atm: implicated via orthology, IEA based on ATM (Hsa)
- Shc1: marker via orthology, IEA based on SHC1 (Hsa)
- Acsl3 (acyl-CoA synthetase long-chain family member 3): implicated via orthology, IEA based on ACSL3 (Hsa) | marker via orthology, IEA based on ACSL3 (Hsa)
- Kdm8: marker via orthology, IEA based on KDM8 (Hsa)
- Mmp1b: implicated via orthology, IEA based on MMP1 (Hsa) | marker via orthology, IEA based on MMP1 (Hsa)
- Kdm5b: implicated via orthology, IEA based on KDM5B (Hsa)
- Kat6b (K(lysine) acetyltransferase 6B): implicated via orthology, IEA based on KAT6B (Hsa)
- Ncor2: marker via orthology, IEA based on NCOR2 (Hsa)
- Kat2b: marker via orthology, IEA based on KAT2B (Hsa)
- Kdm4b: marker via orthology, IEA based on KDM4B (Hsa) | implicated via orthology, IEA based on KDM4B (Hsa)
- Pon1: implicated via orthology, IEA based on PON1 (Hsa)
- Apc: implicated, TAS (Apc<tm2Rfo>) PMID:23955540
- Sult1a1: implicated via orthology, IEA based on SULT1A1 (Hsa)
- Tlr2: implicated via orthology, IEA based on TLR2 (Hsa)
- Timp1 (tissue inhibitor of metalloproteinase 1): marker via orthology, IEA based on TIMP1 (Hsa)
- Ppm1d: implicated via orthology, IEA based on PPM1D (Hsa)
- Kdm5a: marker via orthology, IEA based on KDM5A (Hsa)
- Xpo5: implicated via orthology, IEA based on XPO5 (Hsa)
- Lpar1: implicated via orthology, IEA based on LPAR1 (Hsa)
- Wnt9a: marker via orthology, IEA based on WNT9A (Hsa)
- Ksr1: marker via orthology, IEA based on KSR1 (Hsa)
- Csf1r: marker via orthology, IEA based on CSF1R (Hsa)
- Klk4: marker via orthology, IEA based on KLK4 (Hsa)
- Cyp1a1: implicated via orthology, IEA based on CYP1A1 (Hsa)
- Nos3: implicated via orthology, IEA based on NOS3 (Hsa)
- Psen2 (presenilin 2): implicated via orthology, IEA based on PSEN2 (Hsa)
- Fancd2: marker via orthology, IEA based on FANCD2 (Hsa)
- Mapk15: marker via orthology, IEA based on MAPK15 (Hsa)
- Mir143: marker via orthology, IEA based on MIR143 (Hsa)
- Pik3ca: implicated, TAS (Gt(ROSA)26Sor<tm1(Pik3ca*H1047R)Egan>) PMID:21324922; TAS (Pik3ca<tm1.1Waph>) PMID:22666336; TAS (Pik3ca<tm1Gne>) PMID:22370636 | implicated via orthology, IEA based on PIK3CA (Hsa)
- Kdm6a: marker via orthology, IEA based on KDM6A (Hsa)
- Kdr: marker via orthology, IEA based on KDR (Hsa)
- Cdkn2b: implicated via orthology, IEA based on CDKN2A (Hsa)
- Bik: implicated via orthology, IEA based on BIK (Hsa)
- Plau: implicated via orthology, IEA based on Plau (Rno) | marker via orthology, IEA based on PLAU (Hsa)
- Rb1cc1: implicated via orthology, IEA based on RB1CC1 (Hsa)
- Cyp19a1: implicated via orthology, IEA based on CYP19A1 (Hsa)
- Rel: marker via orthology, IEA based on REL (Hsa)
- Ctcf: marker via orthology, IEA based on CTCF (Hsa)
- Sec14l4: implicated via orthology, IEA based on SEC14 (Sce)
- Ace: implicated via orthology, IEA based on ACE (Hsa)
- Krt87: implicated via orthology, IEA based on KRT81 (Hsa)
- Tsc2: marker via orthology, IEA based on TSC2 (Hsa)
- Ugt1a1: implicated via orthology, IEA based on UGT1A1 (Hsa)
- Bmp7: marker via orthology, IEA based on BMP7 (Hsa)
- Foxa1: implicated via orthology, IEA based on FOXA1 (Hsa)
- Rassf1: implicated via orthology, IEA based on RASSF1 (Hsa)
- Tnfaip3: implicated via orthology, IEA based on TNFAIP3 (Hsa)
- Kat5: marker via orthology, IEA based on KAT5 (Hsa)
- Adsl: marker via orthology, IEA based on ADSL (Hsa); IEA based on Adsl (Rno)
- Eif3h: implicated via orthology, IEA based on EIF3H (Hsa)
- Myd88: marker via orthology, IEA based on MYD88 (Hsa)
- Manf: implicated via orthology, IEA based on MANF (Hsa)
- Insr: marker via orthology, IEA based on INSR (Hsa)
- Fgfr3: marker via orthology, IEA based on FGFR3 (Hsa)
- Syt13: marker via orthology, IEA based on SYT13 (Hsa)
- Icam1: marker via orthology, IEA based on ICAM1 (Hsa)
- Dpm1: implicated via orthology, IEA based on DPM1 (Sce)
- Nuf2: marker via orthology, IEA based on NUF2 (Hsa)
- Casp8: implicated via orthology, IEA based on CASP8 (Hsa)
- Cks1brt: implicated via orthology, IEA based on CKS1 (Sce)
- Cdk4: marker via orthology, IEA based on CDK4 (Hsa)
- Thra: marker via orthology, IEA based on THRA (Hsa)
- Msh6: implicated via orthology, IEA based on MSH6 (Sce)
- H2-Eb1: implicated via orthology, IEA based on HLA-DRB1 (Hsa)
- Urod: marker via orthology, IEA based on UROD (Hsa)
- H19: implicated via orthology, IEA based on H19 (Hsa)
- mt-Atp6: implicated via orthology, IEA based on ATP6 (Sce)
- Tnf: implicated via orthology, IEA based on TNF (Hsa) | marker via orthology, IEA based on TNF (Hsa)
- Tcf7l2: implicated via orthology, IEA based on TCF7L2 (Hsa)
- Ifng: implicated via orthology, IEA based on IFNG (Hsa)
- Map2k2: marker via orthology, IEA based on MAP2K2 (Hsa)
- Epor: marker via orthology, IEA based on EPOR (Hsa)
- Rad51: implicated via orthology, IEA based on RAD51 (Hsa), RAD51 (Sce); IEA based on RAD51 (Hsa) | marker via orthology, IEA based on RAD51 (Hsa)
- Cbs: implicated via orthology, IEA based on CYS4 (Sce)
- Il18: marker via orthology, IEA based on IL18 (Hsa)
- Cdkn1b: implicated via orthology, IEA based on CDKN1B (Hsa)
- Map3k1: implicated via orthology, IEA based on MAP3K1 (Hsa) | marker via orthology, IEA based on MAP3K1 (Hsa)
- Tesl1: marker via orthology, IEA based on TES (Hsa)
- Ptges3: marker via orthology, IEA based on PTGES3 (Hsa)
- Chi3l1: marker via orthology, IEA based on CHI3L1 (Hsa)
- Arid1a (AT-rich interaction domain 1A): implicated via orthology, IEA based on ARID1A (Hsa)
- Muc1: implicated via orthology, IEA based on MUC1 (Hsa)
- Mapk1: marker via orthology, IEA based on MAPK1 (Hsa)
- Tuba3a (tubulin, alpha 3A): implicated via orthology, IEA based on TUB3 (Sce)
- Areg: implicated via orthology, IEA based on AREG (Hsa)
- Ptpn13: implicated via orthology, IEA based on PTPN13 (Hsa)
- Timp3: marker via orthology, IEA based on TIMP3 (Hsa)
- Sult1e1: implicated via orthology, IEA based on SULT1E1 (Hsa)
- Shmt1: implicated via orthology, IEA based on SHMT1 (Hsa)
- Casp3: marker via orthology, IEA based on CASP3 (Hsa)
- Cd55b: marker via orthology, IEA based on CD55 (Hsa)
- Mapt: marker via orthology, IEA based on MAPT (Hsa)
- Tlr9: marker via orthology, IEA based on TLR9 (Hsa)
- Cdkn2a: implicated via orthology, IEA based on CDKN2A (Hsa)
- Spint1: marker via orthology, IEA based on SPINT1 (Hsa)
- L3mbtl1: marker via orthology, IEA based on L3MBTL1 (Hsa)
- Rerg: marker via orthology, IEA based on RERG (Hsa)
- Trp73: implicated via orthology, IEA based on TP73 (Hsa)
- Cdh13: implicated via orthology, IEA based on CDH13 (Hsa)
- Jun: marker via orthology, IEA based on JUN (Hsa)
- Fen1: marker via orthology, IEA based on FEN1 (Hsa)
- Pdgfrb: marker via orthology, IEA based on PDGFRB (Hsa)
- Kdm5c: marker via orthology, IEA based on KDM5C (Hsa)
- Ghr: marker via orthology, IEA based on GHR (Hsa)
- Apoc3: marker via orthology, IEA based on APOC3 (Hsa)
- Zfhx3: marker via orthology, IEA based on ZFHX3 (Hsa)
- Cdh1: implicated via orthology, IEA based on CDH1 (Hsa)
- Met: implicated, TAS (Met<tm4Gvw>) PMID:19567831
- Brip1: implicated via orthology, IEA based on BRIP1 (Hsa)
- Bax: marker via orthology, IEA based on BAX (Hsa)
- Egfr (epidermal growth factor receptor): marker via orthology, IEA based on EGFR (Hsa)
- Cks1b: implicated via orthology, IEA based on CKS1 (Sce)
- Kat7: marker via orthology, IEA based on KAT7 (Hsa)
- Crp (C-reactive protein, pentraxin-related): marker via orthology, IEA based on CRP (Hsa)
- Brca2: implicated, TAS (Brca2<tm1Mbn>) PMID:11215675; TAS (Brca2<tm2Arge>) PMID:11494122; TAS PMID:11494122; 1 more | implicated via orthology, IEA based on BRCA2 (Hsa)
- Ptgs1 (prostaglandin-endoperoxide synthase 1): marker via orthology, IEA based on PTGS1 (Hsa)
- Ccng1: marker via orthology, IEA based on Ccng1 (Rno)
- Hmmr: implicated via orthology, IEA based on HMMR (Hsa)
- Cdk1: marker via orthology, IEA based on CDK1 (Hsa) | implicated via orthology, IEA based on CDK1 (Hsa)
- Relb: marker via orthology, IEA based on RELB (Hsa)
- Fubp1: marker via orthology, IEA based on FUBP1 (Hsa)
- Nqo2: implicated via orthology, IEA based on NQO2 (Hsa)
- Ccr6: marker via orthology, IEA based on CCR6 (Hsa)
- Adipor1: implicated via orthology, IEA based on ADIPOR1 (Hsa)
- Becn2: implicated via orthology, IEA based on VPS30 (Sce)
- Sncg (synuclein, gamma): marker via orthology, IEA based on SNCG (Hsa)
- Wnt7b: marker via orthology, IEA based on WNT7B (Hsa)
- Casp9: marker via orthology, IEA based on CASP9 (Hsa)
- Kmt2b: marker via orthology, IEA based on KMT2B (Hsa)
- Serpine1: marker via orthology, IEA based on SERPINE1 (Hsa)
- Klk1: marker via orthology, IEA based on KLK3 (Hsa)
- Tuba1a: implicated via orthology, IEA based on TUB3 (Sce)
- Lta: implicated via orthology, IEA based on LTA (Hsa)
- Espl1: implicated, TAS (Tg(MMTV-Espl1)1Pati) PMID:24276237
- Ikbkb: implicated via orthology, IEA based on IKBKB (Hsa)
- Lep: marker via orthology, IEA based on LEP (Hsa)
- Snw1: implicated via orthology, IEA based on SNW1 (Hsa)
- Antxr1: marker via orthology, IEA based on ANTXR1 (Hsa)
- Zfp36: marker via orthology, IEA based on ZFP36 (Hsa)
- Map2k1 (mitogen-activated protein kinase kinase 1): marker via orthology, IEA based on MAP2K1 (Hsa)
- Bcl2l1: implicated via orthology, IEA based on BCL2L1 (Hsa)
- Pms2: marker via orthology, IEA based on PMS2 (Hsa)
- Twist1: implicated via orthology, IEA based on TWIST1 (Hsa)
- Tgfb1: implicated via orthology, IEA based on TGFB1 (Hsa) | marker via orthology, IEA based on TGFB1 (Hsa)
- Becn1: implicated via orthology, IEA based on VPS30 (Sce) | marker via orthology, IEA based on BECN1 (Hsa)
- Mgmt: implicated via orthology, IEA based on MGMT (Hsa) | marker via orthology, IEA based on MGMT (Hsa)
- Rnasel: implicated via orthology, IEA based on RNASEL (Hsa)
- Ccnd2: implicated via orthology, IEA based on CCND2 (Hsa)
- Bard1: implicated, TAS PMID:18443292; TAS (Bard1<tm2Thl>) PMID:18443292 | implicated via orthology, IEA based on BARD1 (Hsa) | marker via orthology, IEA based on BARD1 (Hsa)
- Mir145a: marker via orthology, IEA based on MIR145 (Hsa)
- Egr1: marker via orthology, IEA based on EGR1 (Hsa), Egr1 (Rno)
- Fgfr2: implicated via orthology, IEA based on FGFR2 (Hsa)
- Mier3 (MIER family member 3): marker via orthology, IEA based on MIER3 (Hsa) | implicated via orthology, IEA based on MIER3 (Hsa)
- Adm: implicated via orthology, IEA based on ADM (Hsa)
- Ccnb1: implicated via orthology, IEA based on CCNB1 (Hsa) | marker via orthology, IEA based on CCNB1 (Hsa)
- Tlr4: implicated via orthology, IEA based on TLR4 (Hsa)
- Cyp1b1: implicated via orthology, IEA based on CYP1B1 (Hsa)
- Adipoq: implicated via orthology, IEA based on ADIPOQ (Hsa)
- Aif1l: marker via orthology, IEA based on AIF1L (Hsa)
- Letmd1: marker via orthology, IEA based on LETMD1 (Hsa)
- Stat3: implicated via orthology, IEA based on STAT3 (Hsa)
- Cbx7: implicated via orthology, IEA based on CBX7 (Hsa)
- Plpp4 (phospholipid phosphatase 4): marker via orthology, IEA based on PLPP4 (Hsa)
- Cdk2: marker via orthology, IEA based on CDK2 (Hsa)
- Igfbp6: marker via orthology, IEA based on IGFBP6 (Hsa)
- Ctsd: implicated via orthology, IEA based on CTSD (Hsa)
- Plcg1: marker via orthology, IEA based on PLCG1 (Hsa)
- Ghrh: marker via orthology, IEA based on GHRH (Hsa)
- Erbb2: implicated, TAS (Tg(MMTVneu)202Mul) PMID:12483526; TAS (Tg(MMTVneu)202Mul) PMID:1359541; TAS (Tg(MMTV-neu/OT-I/OT-II)CBnel) PMID:17616705; 10 more | implicated via orthology, IEA based on ERBB2 (Hsa), Erbb2 (Rno)
- Agtr1a: implicated via orthology, IEA based on AGTR1 (Hsa)
- Ctsb: marker via orthology, IEA based on CTSB (Hsa)
- Ubr5: implicated via orthology, IEA based on UBR5 (Hsa)
- Wnt2: marker via orthology, IEA based on WNT2 (Hsa)
- Gstm3: implicated via orthology, IEA based on GSTM1 (Hsa)
- Il6: implicated via orthology, IEA based on IL6 (Hsa)
- Tfrc: marker via orthology, IEA based on TFRC (Hsa)
- Dmtf1: implicated via orthology, IEA based on DMTF1 (Hsa)
- Sec14l3: implicated via orthology, IEA based on SEC14 (Sce)
- Slc67a1: implicated via orthology, IEA based on SLC67A1 (Hsa)
- Lpar3 (lysophosphatidic acid receptor 3): implicated via orthology, IEA based on LPAR3 (Hsa)
- Igf1r: implicated via orthology, IEA based on IGF1R (Hsa)
- Brca1: implicated via orthology, IEA based on BRCA1 (Hsa) | implicated, TAS (Brca1<tm1Thl>) PMID:18443292; TAS (Brca1<tm1Aash>) PMID:17212342; TAS PMID:18443292
- Stat1: implicated, TAS (Stat1<tm1Rds>) PMID:22264274 | marker via orthology, IEA based on STAT1 (Hsa)
- Casp7: implicated via orthology, IEA based on CASP7 (Hsa)
- Rad54l: implicated via orthology, IEA based on RAD54L (Hsa)
- Ddr1 (discoidin domain receptor family, member 1): marker via orthology, IEA based on DDR1 (Hsa)
- Lpar2: implicated via orthology, IEA based on LPAR2 (Hsa)
- Wrap53 (WD repeat containing, antisense to Trp53): marker via orthology, IEA based on WRAP53 (Hsa)
- Fgf2: marker via orthology, IEA based on FGF2 (Hsa)
- Phb1: implicated via orthology, IEA based on PHB1 (Hsa)
- Kmt2e: marker via orthology, IEA based on KMT2E (Hsa)
- Rad50: implicated via orthology, IEA based on RAD50 (Sce)
- Ebag9: implicated via orthology, IEA based on EBAG9 (Hsa)
- Alox5ap: implicated via orthology, IEA based on ALOX5AP (Hsa)
- Pramel13: marker via orthology, IEA based on PRAME (Hsa)
- Ptk2b: implicated via orthology, IEA based on PTK2B (Hsa)
- Il1b: implicated via orthology, IEA based on IL1B (Hsa)
- Terf1: marker via orthology, IEA based on TERF1 (Hsa)
- Mmp8: marker via orthology, IEA based on MMP8 (Hsa)
- Xiap (X-linked inhibitor of apoptosis): marker via orthology, IEA based on XIAP (Hsa)
- Xrcc3: implicated via orthology, IEA based on XRCC3 (Hsa)
- Mki67 (antigen identified by monoclonal antibody Ki 67): implicated via orthology, IEA based on MKI67 (Hsa) | marker via orthology, IEA based on MKI67 (Hsa)
- Cyp2c39: implicated via orthology, IEA based on CYP2C19 (Hsa)
- Chek2: implicated via orthology, IEA based on CHEK2 (Hsa)
- Cav1: implicated, TAS (Cav1<tm1Mls>) PMID:19342371 | marker via orthology, IEA based on CAV1 (Hsa) | implicated via orthology, IEA based on CAV1 (Hsa)
- Agtr1b: implicated via orthology, IEA based on AGTR1 (Hsa)
- Srsf5: marker via orthology, IEA based on SRSF5 (Hsa)
- Ncoa6: implicated via orthology, IEA based on NCOA6 (Hsa)
- Agr2: marker via orthology, IEA based on AGR2 (Hsa)
- Wrn: implicated via orthology, IEA based on WRN (Hsa)
- Ercc1: implicated via orthology, IEA based on ERCC1 (Hsa)
- Csnk2a1: marker via orthology, IEA based on CSNK2A1 (Hsa)
- Triap1: implicated via orthology, IEA based on MDM35 (Sce)
- Alox12: marker via orthology, IEA based on ALOX12 (Hsa)
- Igfbp1 (insulin-like growth factor binding protein 1): marker via orthology, IEA based on IGFBP1 (Hsa)
- Wnt1: implicated, TAS (Tg(Wnt1)1Hev) PMID:10713683
- H2-Aa: implicated via orthology, IEA based on HLA-DQA1 (Hsa)
- Esr2: implicated via orthology, IEA based on ESR2 (Hsa); IEA based on ESR2 (Hsa), Esr2 (Rno)
- Itga1: marker via orthology, IEA based on ITGA1 (Hsa)
- Mmp1a: marker via orthology, IEA based on MMP1 (Hsa) | implicated via orthology, IEA based on MMP1 (Hsa)
- Kmt2d: marker via orthology, IEA based on KMT2D (Hsa)
- Six1: marker via orthology, IEA based on SIX1 (Hsa)
- Gstm6: implicated via orthology, IEA based on GSTM1 (Hsa)
- Cyp2c29: implicated via orthology, IEA based on CYP2C19 (Hsa)
- Nqo1: marker via orthology, IEA based on NQO1 (Hsa), Nqo1 (Rno)
- Cyp1a2: implicated via orthology, IEA based on CYP1A2 (Hsa)
- Mcph1 (microcephaly, primary autosomal recessive 1): implicated via orthology, IEA based on MCPH1 (Hsa)
- Gstt1: implicated via orthology, IEA based on GSTT1 (Hsa)
- Dusp1: marker via orthology, IEA based on DUSP1 (Hsa) | implicated via orthology, IEA based on DUSP1 (Hsa)
- Pdgfa: marker via orthology, IEA based on PDGFA (Hsa)
- Fgf8: marker via orthology, IEA based on FGF8 (Hsa)
- Lhcgr (luteinizing hormone/choriogonadotropin receptor): implicated via orthology, IEA based on LHCGR (Hsa)
- Tsc1: marker via orthology, IEA based on TSC1 (Hsa)
- Igf1: marker via orthology, IEA based on Igf1 (Rno)
- Btg2: marker via orthology, IEA based on BTG2 (Hsa)
- F7: marker via orthology, IEA based on F7 (Hsa)
- Mre11a: implicated via orthology, IEA based on MRE11 (Sce)
- Wif1: implicated via orthology, IEA based on WIF1 (Hsa)
- Cdk7 (cyclin dependent kinase 7): implicated via orthology, IEA based on KIN28 (Sce)
- Pmepa1: marker via orthology, IEA based on PMEPA1 (Hsa)
- Mir31: marker via orthology, IEA based on MIR31 (Hsa)
- Nfkb1: implicated via orthology, IEA based on NFKB1 (Hsa)
- F10: implicated via orthology, IEA based on F10 (Hsa)
- Klk1b11 (kallikrein 1-related peptidase b11): marker via orthology, IEA based on KLK3 (Hsa)
- Eng: implicated via orthology, IEA based on ENG (Hsa)
- Kdm3b: marker via orthology, IEA based on KDM3B (Hsa)
- Dusp6: marker via orthology, IEA based on DUSP6 (Hsa)
- Rnf20: implicated via orthology, IEA based on RNF20 (Hsa)
- Rhoc: marker via orthology, IEA based on RHOC (Hsa)
- Bag1: marker via orthology, IEA based on BAG1 (Hsa)
- Myc: implicated, TAS (Tg(MMTV-Myc*T58A)TA39Jrn) PMID:22525269; TAS (Tg(MMTV-Myc)WT21Jrn) PMID:22525269; TAS (Tg(MMTV-Myc*T58A)TA14Jrn) PMID:22525269; 2 more | implicated via orthology, IEA based on MYC (Hsa) | marker via orthology, IEA based on Myc (Rno)
- Cdk13: marker via orthology, IEA based on CDK13 (Hsa)
- Kiss1r: marker via orthology, IEA based on KISS1R (Hsa)
- Bcas2: implicated via orthology, IEA based on BCAS2 (Hsa)
- Bmp6: marker via orthology, IEA based on BMP6 (Hsa)
- Msh2: implicated via orthology, IEA based on MSH2 (Sce); IEA based on MSH2 (Hsa)
- Gnrh1: implicated via orthology, IEA based on GNRH1 (Hsa)
- Rhoa: marker via orthology, IEA based on RHOA (Hsa)
- Ccne1 (cyclin E1): marker via orthology, IEA based on CCNE1 (Hsa)
- Mmp3: implicated via orthology, IEA based on MMP3 (Hsa)
- Apoe: implicated via orthology, IEA based on APOE (Hsa)
- Ccr5: marker via orthology, IEA based on CCR5 (Hsa) | implicated via orthology, IEA based on CCR5 (Hsa)
- Skp2: marker via orthology, IEA based on SKP2 (Hsa)
- Tes: marker via orthology, IEA based on TES (Hsa)
- Csf1: marker via orthology, IEA based on CSF1 (Hsa)
- Sec14l5: implicated via orthology, IEA based on SEC14 (Sce)
- Atr: implicated via orthology, IEA based on MEC1 (Sce)
- Cyp2c37: implicated via orthology, IEA based on CYP2C19 (Hsa)
- Clu (clusterin): implicated via orthology, IEA based on CLU (Hsa)
- Rhob: marker via orthology, IEA based on RHOB (Hsa)
- Grb2 (growth factor receptor bound protein 2): implicated via orthology, IEA based on GRB2 (Hsa)
- Fanca: implicated via orthology, IEA based on FANCA (Hsa)
- Tk1: marker via orthology, IEA based on TK1 (Hsa)
- Sox2: implicated via orthology, IEA based on SOX2 (Hsa)
- Kif11: implicated via orthology, IEA based on CIN8 (Sce)
- Cyb5r3: implicated via orthology, IEA based on CYB5R3 (Hsa)
- Epo: marker via orthology, IEA based on EPO (Hsa)
- Hfe: implicated via orthology, IEA based on HFE (Hsa)
- Ackr1: implicated via orthology, IEA based on ACKR1 (Hsa)
- Trp53: implicated, TAS (Tg(Trp53R172H)8512Jmr) PMID:9519874; TAS (Trp53<tm3Tyj>) PMID:16166291 | implicated via orthology, IEA based on TP53 (Hsa)
- Esr1: implicated, TAS (Tg(tetO-Esr1)#Paf) PMID:15705859 | implicated via orthology, IEA based on ESR1 (Hsa) | marker via orthology, IEA based on ESR1 (Hsa)
- Cyp2c50: implicated via orthology, IEA based on CYP2C19 (Hsa)
- Ctla4: implicated via orthology, IEA based on CTLA4 (Hsa)
- Ppp2r2b: implicated via orthology, IEA based on PPP2R2B (Hsa)
- F11r (F11 receptor): marker via orthology, IEA based on F11R (Hsa)
- Sec14l2 (SEC14-like lipid binding 2): implicated via orthology, IEA based on SEC14 (Sce)
- Nme1: marker via orthology, IEA based on NME1 (Hsa)
- Asf1b: marker via orthology, IEA based on ASF1B (Hsa)
- Cyp17a1: implicated via orthology, IEA based on CYP17A1 (Hsa)
- Comt: implicated via orthology, IEA based on COMT (Hsa) | marker via orthology, IEA based on COMT (Hsa)
- Adam28 (a disintegrin and metallopeptidase domain 28): implicated via orthology, IEA based on ADAM28 (Hsa)
- Thrb: marker via orthology, IEA based on THRB (Hsa) | implicated via orthology, IEA based on Thrb (Rno)
- Bmp4: marker via orthology, IEA based on BMP4 (Hsa)
- Fas: implicated via orthology, IEA based on FAS (Hsa)
- Lnpep: marker via orthology, IEA based on LNPEP (Hsa)
- Prkaa1: implicated via orthology, IEA based on PRKAA1 (Hsa)
- Cga: marker via orthology, IEA based on CGA (Hsa)
- Runx3: implicated via orthology, IEA based on RUNX3 (Hsa)
- Amh: marker via orthology, IEA based on AMH (Hsa)
- Lsp1: implicated via orthology, IEA based on LSP1 (Hsa)
- Tgfb2 (transforming growth factor, beta 2): implicated via orthology, IEA based on TGFB2 (Hsa)
- Smarca4: implicated, TAS (Smarca4<tm1Mag>) PMID:24220145
- Bcar1: marker via orthology, IEA based on BCAR1 (Hsa)
- Flt1: marker via orthology, IEA based on Flt1 (Rno)
- Ogg1: implicated via orthology, IEA based on OGG1 (Hsa)
- Mir494: marker via orthology, IEA based on MIR494 (Hsa)
- Map2k3: marker via orthology, IEA based on MAP2K3 (Hsa)
- Gstp3: implicated via orthology, IEA based on GSTP1 (Hsa)
- Gpx1: implicated via orthology, IEA based on GPX1 (Hsa)

Further genes annotated to more specific terms (163):
Pcna, Ptgs2, Socs1, Fbxo11, Mmp9, Notch4, Ang5, Ang2, Amacr, Barhl1, Ccl5, Abcg3, Rad51d, Ptges, Akr1c12, Pole, Ang3, Ulk3, Cd59b, Top2a, Ncoa4, Abcb1a, Tnfrsf10b, Map2k4, Eno2,
Fzd1, Crkl, Il13, Cd40, Fzd2, Thoc5, Ager, Fasl, Srd5a2, Afdn, Prkci, Bsg, Cdkn1a, Ptprb, Palb2, Mxi1, Slco1b2, Hoxb7, Rtel1, Ang4, Sox4, Anxa1, Tymp, Akr1c21, Akr1c19,
Tmbim6, Stat5a, Mast1, Pgr, Ccn6, Cdc25b, Fgd1, Rictor, Tert, Jup, Akr1c18, Polh, Rb1, Nefl, Cd9, Cyp24a1, Ang, Adgrb1, Mmp2, Xrcc1, Cd59a, Plk3, Pak2, Socs2, Mthfr,
Hdac1, Casp6, Hoxb13, Frmd3, Mmp13, Cxcl12, Dlg1, Src, Igf2r, Abcg2, Kiss1, Rrm2, Erbb3, Fosl1, Prkca, Plk1, Hsd17b1, Ptk2, Anxa2, Ccnd1, Foxc1, Cd82, Ccnd3, Cadm1, Kdm6b,
Hif1a, Acod1, Carm1, Akr1c6, Abce1, St14, Csnk1e, Ezh2, Srd5a1, Plk4, Dcn, Smad2, Inha, Arpc2, Ctnna1, Bnip3, Vegfa, Fanci, Klk10, Cd46, Timp4, Erbb4, Stk11, Mlh1, Cd40lg,
Mmp14, Cat, Abcb1b, Akr1c14, Timp2, Ntrk3, Akr1c13, Bcl2l10, Atp7b, Klk6, Rad51c, Ar, Prss8, Rela, Lzts1, Cd44, Cdc25a, Tff1, Akr1c20, Ep300, Parl, Bin1, Vegfc, Brms1, Ncoa1,
Akr1cl, Birc5, Ctnnb1, Mtus1, Ca9, Kit, Pdgfra, Socs3, Mdc1, Fhit, Bcl2, Ang6, Psmb9

Identifier: DOID:1612
Synonyms: BRCATA; breast malignant neoplasms; breast malignant tumor; breast malignant tumors; cancer of breast; malignant neoplasm breast
Parent terms: is a organ system cancer; is a Breast Neoplasms
Child terms with annotated genes: female breast cancer (9); HER2 negative breast cancer (6); hormone receptor-positive breast cancer (3); hormone receptor-negative breast cancer (7); male breast cancer (2); breast sarcoma (3); breast carcinoma (223); hereditary breast ovarian cancer syndrome (5)
